DNA damage checkpoint signaling (GO:0000077)
Mus musculus, miEAA, GO Annotations indirect mature

microRNAs (103):
mmu-miR-669m-3p, mmu-miR-466e-3p, mmu-miR-181a-5p, mmu-miR-105, mmu-miR-3089-5p, mmu-miR-24-3p, mmu-miR-5125, mmu-miR-3113-5p, mmu-miR-706, mmu-miR-10a-5p, mmu-miR-1971, mmu-miR-466p-3p, mmu-miR-223-3p, mmu-miR-466k, mmu-miR-295-3p, mmu-miR-339-5p, mmu-miR-876-5p, mmu-miR-124-3p, mmu-miR-466d-3p, mmu-miR-669d-5p, mmu-miR-467f, mmu-miR-340-5p, mmu-miR-466o-3p, mmu-miR-139-5p, mmu-miR-302b-3p,
mmu-miR-466i-3p, mmu-miR-297b-3p, mmu-miR-466n-5p, mmu-miR-425-5p, mmu-miR-3087-3p, mmu-miR-329-3p, mmu-miR-342-3p, mmu-miR-709, mmu-miR-320-3p, mmu-miR-128-3p, mmu-miR-546, mmu-miR-704, mmu-miR-466m-3p, mmu-miR-672-3p, mmu-miR-3964, mmu-miR-3110-5p, mmu-miR-804, mmu-miR-377-3p, mmu-miR-541-5p, mmu-miR-1195, mmu-miR-1199-5p, mmu-miR-298-5p, mmu-miR-1b-5p, mmu-miR-200b-3p, mmu-miR-3082-3p,
mmu-miR-3065-5p, mmu-miR-324-3p, mmu-miR-149-5p, mmu-miR-19b-3p, mmu-miR-122-5p, mmu-miR-3100-3p, mmu-miR-717, mmu-miR-669c-3p, mmu-miR-665-3p, mmu-miR-466f-5p, mmu-miR-466f-3p, mmu-let-7b-5p, mmu-miR-15a-5p, mmu-miR-20a-5p, mmu-miR-466i-5p, mmu-miR-378a-3p, mmu-miR-297a-5p, mmu-miR-17-5p, mmu-miR-466q, mmu-miR-338-5p, mmu-miR-106b-5p, mmu-miR-302a-3p, mmu-miR-687, mmu-miR-466a-3p, mmu-miR-466b-3p,
mmu-miR-466d-5p, mmu-miR-10b-5p, mmu-miR-302d-3p, mmu-miR-34b-5p, mmu-miR-26a-5p, mmu-miR-532-5p, mmu-miR-1955-5p, mmu-miR-466l-5p, mmu-miR-291a-3p, mmu-miR-1946a, mmu-miR-5113, mmu-miR-5127, mmu-miR-1896, mmu-miR-1843a-5p, mmu-miR-3470b, mmu-miR-3082-5p, mmu-miR-9-5p, mmu-miR-150-5p, mmu-miR-141-3p, mmu-miR-1981-5p, mmu-miR-200c-3p, mmu-miR-5135, mmu-miR-466n-3p, mmu-miR-362-3p, mmu-miR-542-3p,
mmu-miR-467g, mmu-miR-466c-3p, mmu-miR-294-3p
